Cancer-associated fibroblast, Undefined, Basal cell carcinoma
Homo sapiens, CellMarker 2.0

Papers: Clonal replacement of tumor-specific T cells following PD-1 blockade. Nature medicine 2019 (PMID 31359002) | Investigating Mechanisms of Response or Resistance to Immune Checkpoint Inhibitors by Analyzing Cell-Cell Communications in Tumors Before and After Programmed Cell Death-1 (PD-1) Targeted Therapy: An Integrative Analysis Using Single-cell RNA and Bulk-RNA Sequencing Data. Oncoimmunology 2021 (PMID 33868792)
Tissue: Undefined
Condition: Basal cell carcinoma

Marker genes (3):
- FAP (fibroblast activation protein alpha): experiment (PMID 31359002, 33868792)
- PDPN (podoplanin): experiment (PMID 31359002)
- VWF (von Willebrand factor): experiment (PMID 33868792)
